Disease: preterm premature rupture of the membranes
Species: Caenorhabditis elegans
Database: Alliance of Genome Resources disease annotations
Description: A female reproductive system disease characterized by rupture of chorioamniotic membranes before 37 weeks of gestation.
Identifier: DOID:0111144
Synonyms: PPROM; preterm premature rupture of fetal membranes; preterm PROM (pregnancy)
Parent terms: is a female reproductive system disease; is a Fetal Membranes, Premature Rupture
Evidence codes: IEA electronic annotation

Associated genes (3):
- tag-290 (BPTI/Kunitz inhibitor domain-containing protein): marker via orthology, IEA based on TFPI (Hsa)
- mlt-11 (Papilin): marker via orthology, IEA based on TFPI (Hsa)
- Y55F3BR.2 (BPTI/Kunitz inhibitor domain-containing protein;EB domain-containing protein): marker via orthology, IEA based on TFPI (Hsa)
